# chylomicron remnant clearance (GO:0034382)

Organism: Homo sapiens
Source: miEAA, GO Annotations indirect mature

microRNAs (113):
hsa-miR-1-3p, hsa-miR-10a-5p, hsa-miR-10b-5p, hsa-miR-1247-3p, hsa-miR-1248, hsa-miR-148b-3p, hsa-miR-1827, hsa-miR-1908-5p, hsa-miR-1910-3p, hsa-miR-1915-3p, hsa-miR-199a-3p, hsa-miR-199a-5p, hsa-miR-204-5p, hsa-miR-211-5p, hsa-miR-214-5p, hsa-miR-219a-5p, hsa-miR-219b-3p, hsa-miR-2355-3p, hsa-miR-302f, hsa-miR-3123, hsa-miR-3176, hsa-miR-3190-5p, hsa-miR-335-5p, hsa-miR-339-5p, hsa-miR-34a-3p,
hsa-miR-3612, hsa-miR-3613-3p, hsa-miR-3664-3p, hsa-miR-3672, hsa-miR-3909, hsa-miR-3919, hsa-miR-3922-3p, hsa-miR-3926, hsa-miR-3929, hsa-miR-4252, hsa-miR-4267, hsa-miR-4271, hsa-miR-4287, hsa-miR-4421, hsa-miR-4432, hsa-miR-4433a-3p, hsa-miR-4455, hsa-miR-4478, hsa-miR-4486, hsa-miR-451b, hsa-miR-4635, hsa-miR-4649-3p, hsa-miR-4649-5p, hsa-miR-4684-5p, hsa-miR-4685-3p,
hsa-miR-4695-5p, hsa-miR-4696, hsa-miR-4699-5p, hsa-miR-4704-3p, hsa-miR-4709-3p, hsa-miR-4722-5p, hsa-miR-4755-5p, hsa-miR-4768-3p, hsa-miR-4780, hsa-miR-4782-3p, hsa-miR-4786-5p, hsa-miR-4793-3p, hsa-miR-485-5p, hsa-miR-5000-5p, hsa-miR-5006-3p, hsa-miR-508-5p, hsa-miR-5088-3p, hsa-miR-510-5p, hsa-miR-512-5p, hsa-miR-548c-3p, hsa-miR-548s, hsa-miR-5583-3p, hsa-miR-5589-3p, hsa-miR-5690, hsa-miR-5692a,
hsa-miR-5699-3p, hsa-miR-593-3p, hsa-miR-623, hsa-miR-650, hsa-miR-6511a-5p, hsa-miR-6512-3p, hsa-miR-6514-3p, hsa-miR-661, hsa-miR-665, hsa-miR-6720-5p, hsa-miR-6729-3p, hsa-miR-6729-5p, hsa-miR-6732-3p, hsa-miR-6734-3p, hsa-miR-6749-3p, hsa-miR-676-3p, hsa-miR-6764-5p, hsa-miR-6766-3p, hsa-miR-6780b-3p, hsa-miR-6808-5p, hsa-miR-6811-3p, hsa-miR-6818-3p, hsa-miR-6849-3p, hsa-miR-6852-3p, hsa-miR-6864-3p,
hsa-miR-6884-5p, hsa-miR-6893-5p, hsa-miR-6895-3p, hsa-miR-7113-5p, hsa-miR-7160-5p, hsa-miR-766-3p, hsa-miR-769-5p, hsa-miR-7703, hsa-miR-7977, hsa-miR-874-5p, hsa-miR-891a-3p, hsa-miR-939-3p, hsa-miR-940
